Organism: Saccharomyces cerevisiae S288C
Source: Gene Ontology annotations
Aspect: molecular function
Evidence codes: IEA electronic annotation

Genes annotated directly (3):
- FUM1 (fumarase FUM1): enables, IEA
- GLY1 (threonine aldolase GLY1): enables, IEA
- PDH1 (putative 2-methylcitrate dehydratase): enables, IEA

Further genes annotated to more specific terms (109):
IRC7, HEM15, HEM4, ARO1, COQ4, FOL1, DAL3, LYS4, THI3, SEN15, SEN2, FAS1, VHS3, ADE2, THR4, DDI3, STR3, ARO2, HSU1, NTG2, GAD1, SNO2, ENO1, PHS1, RNY1,
SNO1, SEN54, HSP31, YMR114C, URA3, CHA1, ABZ2, OGG1, SNZ2, NNR2, HEM12, SDL1, ACO2, CAB3, HEM2, CYS4, ARO10, PHA2, MET8, CYR1, SIS2, CYS3, DDI2, ERR2, ACO1,
SEN34, ICL2, TRP5, PSD1, PDC5, MDE1, TYW1, NTG1, PUS5, PDC1, ILV3, HIS3, SPE1, DSD1, PSD2, FBA1, TCD2, NCE103, ERR3, SNO4, YHR112C, PHR1, PAP2, GCG1, DPL1,
SPE2, RIB3, ARG4, MCO14, TRP2, HSP33, HTD2, YMR027W, ENO2, FDC1, PCK1, HSP32, CYT2, ERR1, FOX2, SNO3, ADE13, MVD1, SNZ3, SRY1, PXP1, MET17, ILV1, CYC3, TRP3,
SNZ1, LEU1, MAE1, PDC6, ICL1, GLO1, PAD1, YER010C, TCD1

GO term: lyase activity
Catalysis of the cleavage of C-C, C-O, C-N and other bonds by other means than by hydrolysis or oxidation, or conversely adding a group to a double bond. They differ from other enzymes in that two substrates are involved in one reaction direction, but only one in the other direction. When acting on the single substrate, a molecule is eliminated and this generates either a new double bond or a new ring.
Identifier: GO:0016829
Parent terms: is a catalytic activity
Child terms with annotated genes: protoporphyrin ferrochelatase activity (2); carbon-carbon lyase activity (37); carbon-oxygen lyase activity (44); carbon-nitrogen lyase activity (15); carbon-sulfur lyase activity (7); phosphorus-oxygen lyase activity (6); sirohydrochlorin ferrochelatase activity (1); protein-DNA covalent cross-linking activity (1)
